microRNA set: GO0001886 endothelial cell morphogenesis
Species: Rattus norvegicus
Database: miEAA, miRWalk GO mature

microRNAs (1):
- rno-miR-29b-3p
